TNS2 (Homo sapiens): relations recorded in curated interaction databases

TNS2 interacts with ABRAXAS2 (IntAct/BioGRID) [PMID 27432908, 27880917, 28675297]; ACAD8 (BioGRID) [PMID 27432908]; ADCK5 (IntAct/BioGRID) [PMID 25814554]; ADSL (BioGRID) [PMID 28675297]; AGL (BioGRID) [PMID 28675297]; AHCYL1 (BioGRID) [PMID 28675297]; AMMECR1 (IntAct/BioGRID) [PMID 26871637]; ANO9 (BioGRID) [PMID 27432908]; AP1S2 (IntAct/BioGRID) [PMID 25814554]; AQP1 (IntAct/BioGRID) [PMID 32296183]; ARID5A (IntAct/BioGRID) [PMID 32296183]; ASB3 (IntAct/BioGRID) [PMID 25814554]; ATP5F1D (IntAct) [PMID 32296183]; AXL (BIND/BioGRID/HPRD) [PMID 12470648]; BABAM1 (BioGRID) [PMID 27432908, 28675297]; BABAM2 (BioGRID) [PMID 27432908]; BAHD1 (IntAct/BioGRID) [PMID 32296183]; BCKDHA (BioGRID) [PMID 27432908]; BCKDK (BioGRID) [PMID 27432908]; BICD2 (BioGRID) [PMID 33961781]; BLZF1 (IntAct/BioGRID) [PMID 32296183]; BOLA2 (BioGRID) [PMID 28675297]; BOLA2B (BioGRID) [PMID 28675297]; BRCA1 (BioGRID) [PMID 25184681]; BRCC3 (BioGRID) [PMID 28675297].
TNS2 interacts with BSCL2 (IntAct) [PMID 32296183]; BTRC (BioGRID) [PMID 28675297]; C11orf87 (IntAct/BioGRID) [PMID 25416956]; C1orf94 (IntAct/BioGRID) [PMID 32296183]; C22orf39 (IntAct) [PMID 32296183]; CATSPER1 (IntAct/BioGRID) [PMID 32296183]; CAV1 (BioGRID) [PMID 16951145]; CCDC33 (BioGRID) [PMID 32296183]; CDC37 (BioGRID) [PMID 28675297]; CNNM3 (IntAct/BioGRID) [PMID 32296183]; COX6B2 (IntAct/BioGRID) [PMID 25814554]; CPSF7 (IntAct/BioGRID) [PMID 32296183]; CRKL (IntAct/BioGRID) [PMID 21988832, 25814554, 28675297]; CRX (IntAct/BioGRID) [PMID 32296183]; CSK (IntAct/BioGRID) [PMID 23455922, 27432908, 27880917, 28330616, 28675297, 32707033]; CSNK1E (BioGRID) [PMID 21988832]; CSTF1 (BioGRID) [PMID 28675297]; CTNNAL1 (BioGRID) [PMID 27432908, 28675297]; CTSZ (IntAct/BioGRID) [PMID 32296183]; CUL1 (BioGRID) [PMID 27432908]; CUL4A (BioGRID) [PMID 32235678]; DCAF11 (IntAct/BioGRID) [PMID 25814554]; DCAF8 (IntAct/BioGRID) [PMID 25814554]; DDIT4L (IntAct/BioGRID) [PMID 25814554]; DDX19B (BioGRID) [PMID 33961781].
TNS2 interacts with DISC1 (BIND) [PMID 14623284]; DLC1 (BioGRID) [PMID 16951145]; DMD (IntAct/BioGRID) [PMID 27432908, 27880917, 28675297]; DNAJC10 (BioGRID) [PMID 27432908, 28675297]; DOK3 (IntAct/BioGRID) [PMID 25814554]; DTNA (BioGRID) [PMID 27432908, 28675297]; DTNB (IntAct/BioGRID) [PMID 27432908, 28330616, 28675297]; DUSP14 (BioGRID) [PMID 28675297]; DYRK1A (BioGRID) [PMID 30979931]; DZIP1 (IntAct/BioGRID) [PMID 32296183]; DZIP3 (IntAct/BioGRID) [PMID 32296183]; EGFR (BioGRID) [PMID 22973453]; EIF5A (IntAct/BioGRID) [PMID 28330616]; ENKD1 (IntAct/BioGRID) [PMID 32296183]; EPB41L4A (IntAct/BioGRID) [PMID 25814554]; EPDR1 (IntAct/BioGRID) [PMID 32296183]; EPS8L2 (IntAct/BioGRID) [PMID 25814554]; ERBB2 (IntAct/BioGRID) [PMID 16273093]; ERBB3 (IntAct/BioGRID) [PMID 16273093, 22973453]; ERBB4 (BioGRID) [PMID 22973453]; FABP7 (IntAct/BioGRID) [PMID 25814554]; FADS6 (IntAct) [PMID 32296183]; FAM114A1 (IntAct/BioGRID) [PMID 25814554]; FAM228A (IntAct/BioGRID) [PMID 32296183]; FANCA (IntAct) [PMID 31585087].
TNS2 interacts with FASLG (IntAct/BioGRID) [PMID 32296183]; FBXO21 (BioGRID) [PMID 28675297]; FBXO3 (BioGRID) [PMID 28675297]; FBXW11 (BioGRID) [PMID 28675297]; FBXW12 (BioGRID) [PMID 27432908]; FGF21 (IntAct/BioGRID) [PMID 25814554]; FGFR1 (BIND/BioGRID/HPRD) [PMID 15117958]; FHL3 (BioGRID) [PMID 28675297]; FLAD1 (BioGRID) [PMID 28675297]; FOXO1 (BioGRID) [PMID 25814554]; GADD45GIP1 (BioGRID) [PMID 27432908]; GATA1 (IntAct/BioGRID) [PMID 25814554, 27107012]; GBA3 (IntAct/BioGRID) [PMID 25814554]; GFI1B (IntAct/BioGRID/HPRD) [PMID 16713569]; GLUL (BioGRID) [PMID 28675297]; GNB1 (IntAct) [PMID 31585087]; GPSM1 (BioGRID) [PMID 28675297]; GRB14 (BIND) [PMID 14623284]; GRB2 (BioGRID) [PMID 28675297]; HADHA (IntAct/BioGRID) [PMID 30021884]; HDLBP (BioGRID) [PMID 33961781]; HNRNPH1 (BioGRID) [PMID 26760575]; HOXA1 (IntAct/BioGRID) [PMID 32296183]; HOXB9 (IntAct/BioGRID) [PMID 32296183]; HOXC8 (IntAct/BioGRID) [PMID 32296183].
TNS2 interacts with HSPD1 (BioGRID) [PMID 28675297]; HUWE1 (IntAct/BioGRID) [PMID 25814554]; ID2 (IntAct/BioGRID) [PMID 25814554]; IHO1 (IntAct/BioGRID) [PMID 27107012]; INO80B (IntAct/BioGRID) [PMID 32296183]; ITGA5 (BioGRID) [PMID 33961781]; ITGAD (IntAct) [PMID 31585087]; ITGB1 (BIND/IntAct) [PMID 12606711, 15117958]; ITGB3 (IntAct/HPRD) [PMID 12606711]; ITGB5 (IntAct/HPRD) [PMID 12606711]; ITGB7 (IntAct/HPRD) [PMID 12606711]; ITPA (BioGRID) [PMID 33961781]; KCNJ15 (IntAct) [PMID 31585087]; KCTD9 (IntAct/BioGRID) [PMID 32296183]; KIF1A (IntAct/BioGRID) [PMID 24722188]; KIT (IntAct/BioGRID) [PMID 24728074]; KLHL15 (IntAct/BioGRID) [PMID 27880917, 28330616]; KPRP (IntAct/BioGRID) [PMID 27107012, 32296183]; KRT76 (IntAct/BioGRID) [PMID 32296183]; KRTAP1-3 (IntAct/BioGRID) [PMID 27107012, 32296183]; KRTAP10-3 (BioGRID) [PMID 25416956]; KRTAP10-5 (IntAct/BioGRID) [PMID 25416956]; KRTAP10-7 (IntAct/BioGRID) [PMID 25416956]; KRTAP10-8 (IntAct/BioGRID) [PMID 25416956]; KRTAP11-1 (IntAct/BioGRID) [PMID 32296183].
TNS2 interacts with KRTAP12-2 (IntAct/BioGRID) [PMID 25416956, 32296183]; KRTAP12-3 (IntAct/BioGRID) [PMID 32296183]; KRTAP13-1 (BioGRID) [PMID 27107012, 32296183]; KRTAP13-2 (IntAct/BioGRID) [PMID 32296183]; KRTAP23-1 (IntAct/BioGRID) [PMID 25814554]; KRTAP3-1 (IntAct/BioGRID) [PMID 25814554]; KRTAP4-4 (IntAct/BioGRID) [PMID 32296183]; KRTAP6-3 (BioGRID) [PMID 32296183]; LASP1 (IntAct/BioGRID) [PMID 32296183]; LMNTD2 (IntAct) [PMID 32296183]; LPXN (IntAct/BioGRID) [PMID 32296183]; LUZP4 (IntAct/BioGRID) [PMID 32296183]; MAPK1 (BioGRID) [PMID 28675297]; MET (IntAct/BioGRID) [PMID 24728074]; MGAT5B (BioGRID) [PMID 32296183]; MPEG1 (IntAct/BioGRID) [PMID 25814554]; MT2A (IntAct/BioGRID) [PMID 25814554]; MTDH (BioGRID) [PMID 22199357]; MYBPHL (IntAct/BioGRID) [PMID 25814554]; MYC (IntAct) [PMID 21150319]; MYH7B (IntAct/BioGRID) [PMID 25814554]; MYPOP (IntAct/BioGRID) [PMID 32296183]; NAGK (BioGRID) [PMID 28675297]; NBPF19 (BioGRID) [PMID 32296183]; NMU (IntAct/BioGRID) [PMID 25814554].
TNS2 interacts with NOTCH2NLA (BioGRID) [PMID 32296183]; NOTCH2NLC (IntAct) [PMID 32296183]; NT5C (IntAct/BioGRID) [PMID 25814554]; NT5DC2 (BioGRID) [PMID 28675297]; NUBP2 (IntAct/BioGRID) [PMID 25416956]; NUP155 (BioGRID) [PMID 28675297]; OBSL1 (BioGRID) [PMID 25814554]; OGT (BioGRID) [PMID 28675297]; OTX1 (IntAct/BioGRID) [PMID 27107012, 32296183]; PATZ1 (IntAct/BioGRID) [PMID 32296183]; PER1 (IntAct/BioGRID) [PMID 25814554]; PGAM5 (IntAct/BioGRID) [PMID 28330616, 28675297]; PHF1 (IntAct/BioGRID) [PMID 32296183]; PIN1 (IntAct/BioGRID) [PMID 32296183]; PKP1 (IntAct/BioGRID) [PMID 25416956]; PLB1 (IntAct/BioGRID) [PMID 25814554]; PLK1 (BioGRID) [PMID 28675297]; PLK3 (BioGRID) [PMID 12548019]; PLSCR3 (IntAct/BioGRID) [PMID 32296183]; POLDIP2 (BioGRID) [PMID 27432908]; POLR1H (IntAct/BioGRID) [PMID 25814554]; POLR3F (IntAct/BioGRID) [PMID 25814554]; PPM1G (IntAct/BioGRID) [PMID 27880917]; PPP2R1A (BioGRID) [PMID 28675297]; PPP2R2A (BioGRID) [PMID 28675297].
TNS2 interacts with PPP6R3 (BioGRID) [PMID 28675297]; PRAG1 (BioGRID) [PMID 36736316]; PRKAA1 (BioGRID) [PMID 28675297]; PRMT1 (BioGRID) [PMID 27432908]; PRR22 (BioGRID) [PMID 32296183]; PWP1 (IntAct) [PMID 25814554]; PYCR3 (BioGRID) [PMID 28675297]; RAMAC (IntAct/BioGRID) [PMID 32296183]; RBAK (IntAct/BioGRID) [PMID 32296183]; RBPMS (IntAct/BioGRID) [PMID 27107012]; REEP6 (IntAct/BioGRID) [PMID 25416956]; REL (IntAct/BioGRID) [PMID 25416956]; RFT1 (BioGRID) [PMID 25814554]; RNF6 (BioGRID) [PMID 26871637]; ROCK1 (IntAct/BioGRID) [PMID 27880917]; SDCCAG8 (IntAct/BioGRID) [PMID 25814554]; SDHA (BioGRID) [PMID 28675297]; SEH1L (BioGRID) [PMID 28675297]; SERTAD2 (IntAct/BioGRID) [PMID 32296183]; SH2B3 (IntAct/BioGRID) [PMID 25814554]; SHFL (IntAct/BioGRID) [PMID 25416956, 25814554]; SLC25A48 (IntAct) [PMID 32296183]; SNTA1 (BioGRID) [PMID 27432908, 28675297]; SNTB1 (BioGRID) [PMID 27432908, 28675297]; SNTB2 (IntAct/BioGRID) [PMID 27432908, 27880917, 28330616, 28675297].
TNS2 interacts with SOCS7 (IntAct/BioGRID) [PMID 32296183]; SORBS3 (IntAct/BioGRID) [PMID 32296183]; SPATA12 (IntAct/BioGRID) [PMID 25814554]; SPRY2 (IntAct/BioGRID) [PMID 25814554]; SPRY4 (IntAct/BioGRID) [PMID 25814554]; SUPT5H (IntAct/BioGRID) [PMID 27880917]; SUSD2 (IntAct/BioGRID) [PMID 32296183]; SUV39H1 (IntAct/BioGRID) [PMID 25814554]; SYT6 (IntAct) [PMID 32296183]; TBC1D16 (BioGRID) [PMID 25416956]; TCP10L (BioGRID) [PMID 25814554]; TEKT3 (IntAct/BioGRID) [PMID 32296183]; TEKT5 (IntAct/BioGRID) [PMID 25416956, 32296183]; TENT5A (IntAct/BioGRID) [PMID 25814554]; TENT5B (IntAct/BioGRID) [PMID 32296183]; TFAP2D (IntAct/BioGRID) [PMID 32296183]; TK1 (BioGRID) [PMID 28675297]; TLE5 (IntAct/BioGRID) [PMID 27107012]; TM4SF19 (IntAct/BioGRID) [PMID 25814554]; TNKS (BioGRID) [PMID 28675297]; TNS1 (BioGRID) [PMID 27432908]; TNS3 (BioGRID) [PMID 28675297]; TRAF7 (BioGRID) [PMID 27432908]; TRIM8 (IntAct/BioGRID) [PMID 32296183]; TRIP6 (BioGRID) [PMID 28675297].
TNS2 interacts with TSC1 (IntAct/BioGRID) [PMID 25814554]; TWSG1 (IntAct/BioGRID) [PMID 25814554]; USP54 (IntAct/BioGRID) [PMID 32296183]; UTRN (IntAct/BioGRID) [PMID 27432908, 27880917, 28330616, 28675297]; VARS1 (BioGRID) [PMID 28675297]; WAC (BioGRID) [PMID 32296183]; WDFY3 (IntAct/BioGRID) [PMID 25814554]; WDR6 (BioGRID) [PMID 28675297]; YWHAB (IntAct/BioGRID) [PMID 28330616, 28675297]; YWHAE (IntAct/BioGRID) [PMID 27880917]; YWHAG (IntAct/BioGRID) [PMID 27880917]; YWHAH (IntAct/BioGRID) [PMID 27880917]; ZCCHC14 (IntAct/BioGRID) [PMID 32296183]; ZIM2 (IntAct/BioGRID) [PMID 32296183]; ZNF134 (IntAct/BioGRID) [PMID 32296183]; ZNF205 (IntAct/BioGRID) [PMID 32296183]; ZNF250 (IntAct/BioGRID) [PMID 25416956]; ZNF417 (IntAct/BioGRID) [PMID 25416956, 32296183]; ZNF497 (IntAct/BioGRID) [PMID 32296183]; ZNF575 (IntAct/BioGRID) [PMID 32296183]; ZNF586 (BioGRID) [PMID 25814554]; ZNF587 (IntAct/BioGRID) [PMID 25416956, 32296183]; ZNF648 (IntAct/BioGRID) [PMID 32296183]; ZNF655 (IntAct/BioGRID) [PMID 25814554]; ZNF688 (BioGRID) [PMID 26871637].
TNS2 interacts with ZNF785 (BioGRID) [PMID 26871637]; ZNF837 (IntAct/BioGRID) [PMID 32296183].